Relations of Homo sapiens SYCE2 in curated interaction databases, through Pathway Commons

SYCE2 interacts with CCDC196 (IntAct/BioGRID) [PMID 32296183]; CDC37 (IntAct/BioGRID) [PMID 32296183]; CRLF3 (BioGRID) [PMID 33961781]; DDX39A (BioGRID) [PMID 32393512]; GAD2 (IntAct/BioGRID) [PMID 32296183]; HOMER1 (IntAct/BioGRID) [PMID 32296183]; IFT20 (IntAct/BioGRID) [PMID 32296183]; KIFC3 (IntAct/BioGRID) [PMID 32296183]; KRT31 (BioGRID) [PMID 33961781]; MED11 (IntAct/BioGRID) [PMID 32296183]; MED4 (IntAct/BioGRID) [PMID 32296183, 33961781]; NAP1L5 (IntAct/BioGRID) [PMID 32296183]; SPATS2 (BioGRID) [PMID 33961781]; TEX12 (IntAct/BioGRID) [PMID 31437213, 32296183]; TRIM27 (BioGRID) [PMID 33961781]; TRIM69 (IntAct/BioGRID) [PMID 32296183]; TRIML2 (IntAct/BioGRID) [PMID 32296183]; TSNAX (IntAct/BioGRID) [PMID 32296183]; WFDC8 (BioGRID) [PMID 33961781].
SYCE2 is in a complex with SYCE1 (IntAct) [PMID 14681455, 27142324, 34373646]; SYCE3 (IntAct) [PMID 14681455, 27142324, 34373646]; SYCP1 (IntAct) [PMID 14681455, 27142324, 34373646]; SYCP2 (IntAct) [PMID 14681455, 27142324, 34373646]; SYCP3 (IntAct) [PMID 14681455, 27142324, 34373646]; TEX12 (IntAct) [PMID 14681455, 27142324, 34373646].